PRAM1 (PML-RARA regulated adaptor molecule 1)
Homo sapiens, LncTarD

Negatively regulated targets (1):
- NEAT1 (nuclear paraspeckle assembly transcript 1): Acute promyelocytic leukemia, cell differentiation(-); PMID 25245097
